Organism: Homo sapiens
Source: miEAA, miRTarBase mature

microRNAs (6):
hsa-miR-493-5p, hsa-miR-92a-3p, hsa-miR-877-3p, hsa-miR-145-5p, hsa-miR-320a-3p, hsa-miR-484

microRNA set: GOLM1
